Set: hsa-miR-3132
Species: Homo sapiens
Database: Harmonizome dataset TargetScan Predicted Nonconserved microRNA Targets
Link: http://www.targetscan.org/cgi-bin/targetscan/vert_70/targetscan.cgi?mirg=hsa-miR-3132
Set type: microRNA
Association: target gene-microRNA associations predicted using nonconserved miRNA seed sequences
Measurement: association by computational motif search

Genes (262):
IL17RC, TMPO, RNF148, SKIC3, COLEC12, PKD2, NUP93, NFYA, KCNMA1, LIMS1, SMARCA2, BCL6, ZNF875, TGS1, SPPL2C, ULBP1, GATD1, TRPC6, MSRB2, MITF, ZNF2, CNOT6, LRRC58, DLG3, ARHGEF28,
MED4, ATF6, ZNF239, WIPF1, CHGB, TEP1, CDKL4, NEDD1, PCARE, H2BC18, CA10, MRTO4, KIF11, MS4A14, WDR48, GPX3, FAHD1, KCTD16, SMARCC2, L1TD1, IQGAP3, NICN1, CDH10, ADAR, PRLR,
NFKBID, STEAP1B, ASB8, STX3, ZXDB, SYTL4, PPP1R1B, FOXN1, RESF1, SF3A1, RHOJ, C3orf70, MIF4GD, MRPS27, RPS6KL1, APLP2, SLC38A4, CHST7, PLEKHH1, TUBB6, THY1, GFPT2, BMP8B, TRMT10A, PLVAP,
P2RY4, ZNF287, ACOT9, ZNF814, CLPB, TEX2, VPS26B, UBE2Q1, NAGA, CACNG3, SHROOM4, TRIM32, HCAR1, ORAI3, LRIT2, LRP10, CES4A, PTPRN, MCEMP1, ATRNL1, TMEM212, IL1A, TMEM144, VSTM4, CAMSAP1,
ATG14, MIS18A, ZBTB45, TEAD4, ZNF689, CHD9, FLJ45513, ZNF579, MFRP, ERLEC1, PTPRO, DNAJC9, ZIC4, MISO1, VWA5A, GNL1, PLEKHG2, ACBD7, PYGO2, TTC16, MEN1, LZTR1, SLC10A1, GAPT, DCTD,
GDPD4, INHBE, KIF3C, SLC5A5, PRKD3, PGAM5, FLVCR1, N4BP2, GJA5, SLC26A7, FOXK2, CDK18, DTNA, PSRC1, MFSD8, IP6K3, NALF1, CALB2, MEX3A, JPH2, PTAR1, OAS2, FOXL1, RAC2, STX17,
ZNF578, UBE2D2, STK38, RPL22L1, CDIPT, ORC2, SLC25A2, EPM2A, PRR23B, ITPRID1, SLC41A1, SPIN3, CNOT1, GLRA3, XIRP1, CD86, GALNT17, TMEM81, USB1, KCTD10, SPINK5, RIBC1, AASS, DESI1, HOXA7,
PRSS12, CNOT3, SYK, IL27, S100A9, TRIM40, ARL5A, SETD1B, NDUFAF3, TMF1, DDX6, UNC13B, SEMA5B, CLSPN, UBE2E1, PFDN2, RBSN, TLR7, CTBP2, GRID1, KCTD6, NONO, TCL1A, JADE1, MLX,
CX3CL1, CLN6, ERC2, CAMK1G, BFAR, FPR2, KLLN, ATRX, CNOT10, ZNF831, TCF7, ANKRA2, TSHR, AMMECR1, CLCN6, TMC1, FKBP5, CGN, FPR3, PRMT2, PDE1A, TRIM25, PNMA8A, LMNA, SLC25A15,
ATP6V0A2, ZBTB22, CRNN, RNF112, ASB13, KRT13, PCLAF, AQP3, PDIK1L, PPP1R18, APC, KIFBP, PLEC, SLC22A13, FAM217B, LIN28B, SLC1A1, ATP2A3, CRABP2, MYH2, STAG3L3, GLB1, H1-10, NFS1, C3orf38,
MYO10, ANGEL1, SEC14L2, SMCHD1, STAG3L2, MMP8, TSPYL2, FEZF1, CSTA, MAP7D3, SEC24C, SAR1A
